UGT2B17
Homo sapiens, miEAA, miRTarBase mature

microRNAs (5):
hsa-miR-142-3p, hsa-miR-335-5p, hsa-miR-376c-3p, hsa-miR-409-3p, hsa-miR-494-3p
